Organism: Mus musculus
Source: miEAA, GO Annotations indirect mature

microRNAs (8):
mmu-miR-126a-5p, mmu-miR-181a-5p, mmu-miR-181b-5p, mmu-miR-181c-5p, mmu-miR-181d-5p, mmu-miR-3058-5p, mmu-miR-324-3p, mmu-miR-3473c

microRNA set: antigen processing and presentation of endogenous peptide antigen via MHC class I via ER pathway, TAP-dependent (GO:0002485)
